Organism: Macaca mulatta
Source: Gene Ontology annotations
Aspect: cellular component
Evidence codes: IBA biological aspect of ancestor; IEA electronic annotation; ISS sequence or structural similarity

Genes annotated directly (4):
- APOB (apolipoprotein B): part of, IEA
- APOC2 (apolipoprotein C2): part of, IBA
- A0A5F8AAQ7: part of, IBA
- APOE (apolipoprotein E): part of, IEA; ISS

GO term: intermediate-density lipoprotein particle
A triglyceride-rich lipoprotein particle that typically contains APOB100, APOE and APOCs and has a density of 1.006-1.019 g/ml and a diameter of between 25-30 nm. IDL particles are found in blood and are formed by the delipidation of very-low-density lipoprotein particles (VLDL). IDL particles are removed from blood by the liver, following binding to the APOE receptor, or are converted to low-density lipoprotein (LDL).
Identifier: GO:0034363
Synonyms: IDL complex; IDL particle; intermediate-density lipoprotein complex
Parent terms: is a triglyceride-rich plasma lipoprotein particle
